Organism: Homo sapiens
Source: Harmonizome dataset GeneRIF Biological Term Annotations
Set type: biological term
Association: gene-biological term associations from literature-supported statements describing functions of genes
Measurement: association by literature curation

Genes (9):
PTK2, IGF1, CNR2, ITGA2, BIRC5, VWF, EGFR, GP1BA, LETM1

Gene list: liposome
